eyelid edema
Mus musculus, Mouse Genome Informatics, Mammalian Phenotype annotations of single-gene genotypes

an abnormal accumulation of fluid in the eyelid

Identifier: MP:0006167
Synonyms: blepharedema; blepharoedema; eye lid edema; eye lid oedema; eyelid oedema; palpebral edema
Parent terms: is a abnormal eyelid morphology; is a periorbital edema

Genes whose perturbation gives this phenotype (5):
- exf (exfoliative): exf/exf PMID:131843
- Nfkbiz (nuclear factor of kappa light polypeptide gene enhancer in B cells inhibitor, zeta): Nfkbiz<tm1Aki>/Nfkbiz<tm1Aki> PMID:23453632; Nfkbiz<tm1Mamo>/Nfkbiz<tm1Mamo> PMID:15491998
- Chd7 (chromodomain helicase DNA binding protein 7): Chd7<Looper>/Chd7<+> PMID:24840056
- Neu1 (neuraminidase 1): Neu1<tm1Adz>/Neu1<tm1Adz> PMID:12023988
- Rad23b (RAD23 homolog B, nucleotide excision repair protein): Rad23b<tm1Gvh>/Rad23b<tm1Gvh> PMID:11809813
